Organism: Xenopus laevis
Source: Gene Ontology annotations
Aspect: molecular function
Evidence codes: IDA direct assay; IEA electronic annotation; ISS sequence or structural similarity

Genes annotated directly (1):
- itln1.L (intelectin 1 L homeolog): enables, IDA PMID:15537792

Genes annotated directly: enables, IEA (589):
calb1.S nucb1.L dsc3.L ncs1.L cbl.S fbln7.L matn2.L usp32.L pcdha13.L nid1.S cdh20.L calu.S plcb3.L gpd2.L pcdh7.L notch3.L gca.L ncald.L hpcal4.L oit3.S cdh11.S drc8.L gas6.L cblb.S capsl.L
capns2.S syt1.S cdhr1.L fat4.S anxa1.2.S myl1.L fbln1.L cgref1.L cdh7.L ppef1.L vcan.L pcdhga3.L ehd1.S eps15l1.L tbc1d9.L celsr2.L tll1.L sned1.L f9.L cdhr4.L plcb4.S lrp8.L mcc.S micu2.L tesc.S
pcdh8l.S cdh4.S myl9.S s100p.L rasgrp1.S myl1.S myl7.S stab2.L smoc1.S pcdha13.S lpcat2.S pcdh11x.S cbl.L rab44.L capn8.3.L hspg2.L fat2.L cdh1.L ocm.L pla2g4a.L rasef2.S cdhr5.S sulf1.S edem1.L prf1.L
man1a1.L thbs3.L susd1.S ocm4.6.L masp1.S cetn2.L cib1.S lrp1.S vldlr.L jag1.L pcdhgc4.L jade3.S micu2.S calm1.L usp32.S vwa2.S capn11.S ocm4.3.S rab11fip3.L nucb2.S capn9.S pcdh20.S fbln7.S slc25a25.L pcdh20.L
ocm4.5.S nell1.S cdh20.S myl2.S dsg2.S plch2.S gca.S notch2.S macf1.S ldlr.S calr.S ppp3r1.S chp1.S celsr3.S anxa6.S dner.S thbd.S pls1.L efemp2.L prrg2.S mcfd2.L man1a2.L dlk2.S fat4.L scgn.L
pcdh19.L c1s.L ppp3r1.L itsn1.L egfl6.L hgfac.L ltbp4.L ehd4.S anxa1.3.S MGC89178.L thbs4.S pla2g2e.S pcdh18.S dsg2.L p4htm.L rasgrp4.L slc25a25.S masp2.L f12.L anxa9.L actn1.L cd248.S cdh6.S ccdc47.S bglap.S
guca1c.S ocm4.4.L capn1.L capn13.S ehd2.S cabp7.L cetn2.S ehd3.S vsnl1.L plcg1.S canx.S myl4.S myl4.L pcdh18.L ltbp3.S gpd2.S pef1.L slit2.S micu3.L rcn1.S pla2g4f.L fbn1.L sdf4.L efemp1.S fkbp14.L
plcb2.L unc13c.L capn3.L fbn3.L mfge8.L ldlr.L dgka.L cib2.S rasgrp2.L hpca.L rcvrn.2.L jag2.S pcdh8.S cracr2b.L cdhr1.S actn3.L calr.L anxa4.S anxa1.2.L ocm4.10.L ehd2.L capn10l.L kcnip3.L cetn3.S lrp1.L
cib1.L pdcd6.L enpp2.L s100a1.L smoc1.L agrn.S ppp2r3b.S ltbp1.L thbs1.S eps15l1.S thbs2.S sparc.S comp.S ocm4.S clgn.L cdh1.S calb1.L proc.S sri.L prrg1.S necab3.S cdh5.L guca1a.S heg1.L ryr3.L
nid2.S nin.L lrp4.L cdh12.L hpcal1.L rab11fip4.L nid2.L nox5.S sgca.L anxa6.L cdh12.S prkcsh.L cdh4.L epdr1.L edil3.S ocm4.9.L cdh8.L fbln5.S cd93.L rcn1.L matn4.S ncs1.S calr3.L casq2.S scube2.S
slc25a23.L caps2.L mgp.L edil3.L pros1.L myl3.S crb2.L cdh7.S nucb1.S megf8.L efhd2.L notch1.L calml4.S proz.L pvalb.L bmp1.L pls1.S megf6.S s100z.S chp1.L rcvrn.2.S fat3.S canx.L pros1.S s100a1.S
prrg3.L myl7.L calml4.L cdh17.L ehd1.L egflam.L mctp2.L pef1.S zzef1.S ocm4.4.S rasef.L tll1.S matn3.S myl3.L eps15.L padi4.S necab1.S actn4.S myl6.L cdh13.L creld2.L edem2.L efcab7.L reps2.L creld1.L
tbc1d9b.S pcdh19.S anxa3.L lrp4.S cdh24.L mgp.S pcdhgc4.S anxa13.S fbn1.S prrg2.L tnnc2.L mctp2.S thbs4.L efemp1.L reps1.L pla2g1b.L pcdhac2.S dll1.S cdh15.S svep1.L cblb.L caps.L rasgrp2.S cd248.L sri.S
lcp1.L dll3.L ninl.L slc25a13.L eps15.S wdr49.S rhot2.S plcd3.S plcd3.L dag1.L rab11fip4.S adgrl4.S fat3.L efhd1.L ocm4.L kcnip4.L XB5844015.L anxa4.L slit1.S kcnip2.L ppp2r3b.L vsnl1.S ncald.S man1c1.L selenon.L
vwde.L cep43.L edem3.S guca1al.S masp2.S pcdh10.L rcvrn.L ankef1.L kash5.S cant1.L mfge8.S crb2.S eef2k.L pcdh11x.L actn1.S man1b1.L egfl8.L fkbp9.L pvalb.S notch2.L myl6.S guca1c.L matn3.L nell3.S efhd1.S
egflam.S clxn.S megf8.S egfl7.S matn1.L letm1.S pkd1l2.L clgn.S capn11.L cdh18.S guca1bl.S pla2g12b.L nucb2.L actn4.L efcab14.L efcab5.S fkbp7.L cgref1.S pls3.L rasef.S notch1.S enpp2.S dsc3.S capns2.L anxa11.S
clstn3.L cdh16.L myl12b.S cdh9.S calb2.L clstn3.S pcdh8.2.L anxa1.L sulf2.L cdh26.S letm1.L efhb.L rhot1.L caln1.S sparc.L kash5.L jag2.L rab11fip3.S dner.L vwa2.L egfl7.L scube2.L dgkb.L spock2.L nkd1.L
pcdh9.L edem3.L clstn2.S npnt.S f9.S rcn3.L ehd4.L myl2.L ltbp3.L micu1.S nid1.L plcd1.L gas6.S cdh2.S prrg1.L fat2.S cblc.S calu.L sulf2.S ocm3.L ocm3.S dll4.L ppp2r3a.L pla2g12a.S ccdc47.L
casq1.S efcab6.S guca1a.L cabp1.L plch1.L spock2.S fkbp10.S myl11.S cdh15.L pcdh12.L plcd4.L vldlr.S slc25a13.S adgrl4.L actn3.S cd93.S myl12b.L ehd3.L fkbp10.L capn9.L anxa2.L rcn2.L f2.S myl9.L padi2.S
capn2.L pcdhac2.L bglap2.S pcdh8.2.S celsr1.S capn13.L cdh3.L MGC130869.L f10.L ret.S lcp1.S fbn2.L pkd2.L kcnip1.L cdh3.S hgfac.S itsn2.S capsl.S cdh22.L hpca.S anxa10.S sulf1.L cdh5.S capn2.S plcd1.S
egfl6.S ltbp1.S pkd2l1.S efhd2.S creld2.S tbc1d9.S dll1.L lpcat1.S susd1.L anxa5.L dlk2.L slc25a12.L pkd2l1.L pla2g1bl.L actn2.S pcdh17.L sdf4.S cetn4.L cib2.L actn2.L anxa13.L npnt.L bmp1.S man1a1.S pla2g12b.S
lrp2.L nell3.L hpcal1.S plcd4.S cdh11.L bcan.S matn2.S lrp8.S ocm4.5.L capn8.L pcdh1.S plcg1.L cabp7.S rasgrp1.L f2.L cracr2b.S anxa7.L s100z.L anxa5.S anxa3.S anxa1.S dag1.S capn8.2.L ocm4.6.S jag1.S
cetn3.L man1c1.S cracr2a.S plcb4.L cdh6.L thbs2.L efcab11.L cdh19.S f7.S tll2.L heg1.S calb2.S tbc1d8b.L itsn2.L pcdh8.L p4htm.S scgn.S pcdh12.S megf6.L matn4.L capns1.L anxa11.L thbs3.S bcan.L ocm.S
nell2.S habp2.L guca1al.L anxa2.S dchs1.S rcn3.S cdh26.L hpcal4.S dst.L pcdh10.S selenon.S efcab10.L caps.S fkbp9.S

Genes annotated directly: enables, ISS (10):
loxl2.L, esyt2.S, esyt2.L, ttyh2.S, shh.L, colec11.L, runx1.L, mmp13l.L, ttyh3.S, melk.L

Genes annotated directly: enables, IEA; ISS (8):
cdh2.L nell2.L rgn.L slc25a24.L slc25a24.S tesc.L tnnc1.L tnnc1.S

GO term: calcium ion binding
Binding to a calcium ion (Ca2+).
Identifier: GO:0005509
Parent terms: is a metal ion binding
